# renal sodium ion absorption

Organism: Bos taurus
Source: Gene Ontology annotations
Aspect: biological process
Evidence codes: IBA biological aspect of ancestor; IDA direct assay; IEA electronic annotation; ISS sequence or structural similarity

A renal system process in which sodium ions are taken up from the collecting ducts and proximal and distal loops of the nephron. In non-mammalian species, absorption may occur in related structures.

Genes annotated directly (2):
- GH1 (growth hormone 1): involved in, IDA (happens during lactation) PMID:21862090
- KLHL3 (kelch like family member 3): involved in, ISS; IBA

Genes annotated directly: involved in, IEA (8):
- EDNRB (endothelin receptor type B)
- WNK4 (WNK lysine deficient protein kinase 4)
- OXSR1 (oxidative stress responsive kinase 1)
- EDNRA (endothelin receptor type A)
- A0AAA9TJD5
- EDN1 (endothelin 1)
- KCNQ1 (potassium voltage-gated channel subfamily Q member 1)
- WNK3 (WNK lysine deficient protein kinase 3)

Identifier: GO:0070294
Synonyms: nephron sodium ion absorption; renal sodium ion reabsorption
Parent terms: is a renal sodium ion transport; is a renal absorption
